Viral carcinogenesis
Rattus norvegicus, miEAA, KEGG mature

microRNAs (32):
rno-miR-9a-5p, rno-miR-129-5p, rno-miR-30a-5p, rno-miR-30c-5p, rno-let-7a-5p, rno-miR-93-5p, rno-miR-322-5p, rno-miR-146a-5p, rno-miR-21-5p, rno-miR-133a-5p, rno-miR-338-3p, rno-miR-221-3p, rno-miR-378a-3p, rno-miR-106b-5p, rno-miR-98-5p, rno-miR-30b-5p, rno-miR-25-3p, rno-miR-30c-1-3p, rno-miR-450a-5p, rno-miR-29a-3p, rno-miR-141-3p, rno-miR-542-3p, rno-miR-181a-5p, rno-miR-384-5p, rno-miR-290,
rno-miR-17-5p, rno-miR-34a-5p, rno-miR-16-5p, rno-miR-26b-5p, rno-miR-19b-3p, rno-miR-124-3p, rno-miR-222-3p
